microRNA set: ZNF514
Species: Homo sapiens
Database: miEAA, NPInter mature

microRNAs (13):
hsa-miR-181a-3p hsa-miR-181b-5p hsa-miR-181c-3p hsa-miR-181d-5p hsa-miR-188-3p hsa-miR-29b-2-5p hsa-miR-3161 hsa-miR-33a-3p hsa-miR-33b-3p hsa-miR-4262 hsa-miR-4303 hsa-miR-488-3p hsa-miR-664a-3p
